RCBTB1-related retinopathy
Homo sapiens, GenCC gene-disease validity submissions

Identifier: MONDO:0014955

Genes (1):
- RCBTB1 (RCC1 and BTB domain containing protein 1): limited (autosomal recessive, Ambry Genetics); definitive (autosomal recessive, ClinGen) PMID:27486781 PMID:33104391; strong (autosomal recessive, Labcorp Genetics (formerly Invitae)) PMID:26908610 PMID:27486781; limited (autosomal recessive, Laboratory for Molecular Medicine); 2 more
